Aspergillus Mannitol 2-dehydrogenase (Asperg M2DH)
Therapeutic Target Database, successful target

Gene: Asperg M2DH
Synonyms: MDH; M2DH
Class: Short-chain dehydrogenases reductase
Function: Catalyzes the NAD(H)-dependent interconversion of D- fructose and D-mannitol in the mannitol metabolic pathway. Has a preference for NADH over NADPH.

Drugs by highest clinical status
Approved: Mannitol (activator)
